S-methylmethionine-homocysteine S-methyltransferase activity
Sus scrofa, Gene Ontology annotations

Catalysis of the reaction: S-methyl-L-methionine + L-homocysteine = 2 L-methionine + H+.

Identifier: GO:0061627
Parent terms: is a S-methyltransferase activity
Aspect: molecular function
Evidence codes: IBA biological aspect of ancestor; IEA electronic annotation

Genes annotated directly (1):
- BHMT (betaine--homocysteine S-methyltransferase): enables, IBA; IEA
